# PANIC DISORDER 1

Organism: Homo sapiens
Source: Enrichr library DisGeNET
Set type: genes associated with a disease
Resource: https://www.disgenet.org

Genes (76):
- DRD4 (dopamine receptor D4)
- LDHB (lactate dehydrogenase B)
- SNRNP70 (small nuclear ribonucleoprotein U1 subunit 70)
- GPM6A (glycoprotein M6A)
- NPY5R (neuropeptide Y receptor Y5)
- DYNLL2 (dynein light chain LC8-type 2)
- ACE (angiotensin I converting enzyme)
- CREM (cAMP responsive element modulator)
- NTRK3 (neurotrophic receptor tyrosine kinase 3)
- PTK7 (protein tyrosine kinase 7 (inactive))
- MIR491 (microRNA 491)
- AVPR1B (arginine vasopressin receptor 1B)
- ELK3 (ETS transcription factor ELK3)
- MIR148A (microRNA 148a)
- HP (haptoglobin)
- CCK (cholecystokinin)
- HTR2A (5-hydroxytryptamine receptor 2A)
- HLA-B (major histocompatibility complex, class I, B)
- GRPR (gastrin releasing peptide receptor)
- CRHR1 (corticotropin releasing hormone receptor 1)
- MIR339 (microRNA 339)
- LDHA (lactate dehydrogenase A)
- SRD5A1 (steroid 5 alpha-reductase 1)
- ALAD (aminolevulinate dehydratase)
- MECP2 (methyl-CpG binding protein 2)
- PGR (progesterone receptor)
- GAD1 (glutamate decarboxylase 1)
- ELN (elastin)
- ASIC2 (acid sensing ion channel subunit 2)
- GAL (galanin and GMAP prepropeptide)
- MIR488 (microRNA 488)
- CRHR2 (corticotropin releasing hormone receptor 2)
- NPL (N-acetylneuraminate pyruvate lyase)
- TPH1 (tryptophan hydroxylase 1)
- NPSR1 (neuropeptide S receptor 1)
- AKR1C3 (aldo-keto reductase family 1 member C3)
- GABRA5 (gamma-aminobutyric acid type A receptor subunit alpha5)
- MBL2 (mannose binding lectin 2)
- TPH2 (tryptophan hydroxylase 2)
- SLC6A4 (solute carrier family 6 member 4)
- NPS (neuropeptide S)
- BDNF (brain derived neurotrophic factor)
- APOE (apolipoprotein E)
- IL10 (interleukin 10)
- AKR1C1 (aldo-keto reductase family 1 member C1)
- ASIC1 (acid sensing ion channel subunit 1)
- CCKBR (cholecystokinin B receptor)
- MAOA (monoamine oxidase A)
- CCKAR (cholecystokinin A receptor)
- PDE4B (phosphodiesterase 4B)
- TACR1 (tachykinin receptor 1)
- ARSI (arylsulfatase family member I)
- GABRA6 (gamma-aminobutyric acid type A receptor subunit alpha6)
- RGS2 (regulator of G protein signaling 2)
- IKBKE (inhibitor of nuclear factor kappa B kinase subunit epsilon)
- SLC6A2 (solute carrier family 6 member 2)
- CRH (corticotropin releasing hormone)
- MANEA (mannosidase endo-alpha)
- PSAP (prosaposin)
- DEAF1 (DEAF1 transcription factor)
- NPY (neuropeptide Y)
- HTR1A (5-hydroxytryptamine receptor 1A)
- NPPA (natriuretic peptide A)
- ADORA2A (adenosine A2a receptor)
- TSPO (translocator protein)
- GAD2 (glutamate decarboxylase 2)
- COMT (catechol-O-methyltransferase)
- EPHB1 (EPH receptor B1)
- LINC02210-CRHR1 (LINC02210-CRHR1 readthrough)
- RGS7 (regulator of G protein signaling 7)
- TMEM132D (transmembrane protein 132D)
- HLA-DRB1 (major histocompatibility complex, class II, DR beta 1)
- MIR22 (microRNA 22)
- LSAMP (limbic system associated membrane protein)
- GRP (gastrin releasing peptide)
- GABRB3 (gamma-aminobutyric acid type A receptor subunit beta3)
